Organism: Mus musculus
Source: MSigDB 2026.2.Mm, GO biological process

Members (66):
Ace, Adora2a, Adrb3, Agrp, Ahr, Aoc3, Atp8a2, Bbip1, Bbs12, Bsx, C1qtnf4, Cartpt, Cck, Cckar, Cd36, Cntn2, Col6a1, Cpt1a, Crh, Dgat1, Drd1, Fabp1, Fto, Gdf15, Gfral,
Ghrl, Ghsr, Gnai1, Guca2b, Hcrt, Hrh3, Iapp, Lep, Lepr, Mc4r, Mtor, Napepld, Nmu, Nmur2, Npsr1, Npy, Npy2r, Npy5r, Opn3, Oprd1, Oprk1, Oprl1, Oprm1, Oxt, Oxtr,
P2ry1, Pomc, Prlh, Pyy, Rmi1, Rspo1, Sgip1, Slc24a4, Stat3, Tacr1, Th, Tmem18, Trh, Ttc21b, Uchl1, Uchl3

Set: GOBP_EATING_BEHAVIOR
eating behavior
Exact source: GO:0042755
